Organism: Homo sapiens
Source: DISEASES (Jensen lab), knowledge channel; confidence from 1 to 5

Genes annotated directly (1):
- TNF (tumor necrosis factor): confidence 5, MedlinePlus

Term: ICD10:G610
